# RNA polymerase II general transcription initiation factor activity

Organism: Bos taurus
Source: Gene Ontology annotations
Aspect: molecular function
Evidence codes: IBA biological aspect of ancestor; IEA electronic annotation

A general transcription initiation factor activity that contributes to transcription start site selection and transcription initiation of genes transcribed by RNA polymerase II. The general transcription factors for RNA polymerase II include TFIIB, TFIID, TFIIE, TFIIF, TFIIH and TATA-binding protein (TBP). In most species, RNA polymerase II transcribes all messenger RNAs (mRNAs), most untranslated regulatory RNAs, the majority of the snoRNAs, four of the five snRNAs (U1, U2, U4, and U5), and other small noncoding RNAs. For some small RNAs there is variability between species as to whether it is transcribed by RNA polymerase II or RNA polymerase III. However there are also rare exceptions, such as Trypanosoma brucei, where RNA polymerase I transcribes certain mRNAs in addition to its normal role in rRNA transcription.

Genes annotated directly (9):
- GTF2E2 (general transcription factor IIE subunit 2): enables, IEA; IBA
- GTF2F1 (general transcription factor IIF subunit 1): enables, IBA; IEA
- TAF2 (TATA-box binding protein associated factor 2): contributes to, IBA
- TAF4 (TATA-box binding protein associated factor 4): contributes to, IBA; IEA
- TAF4B (TATA-box binding protein associated factor 4b): contributes to, IBA
- TAF5 (TATA-box binding protein associated factor 5): contributes to, IBA; IEA
- TAF6 (TATA-box binding protein associated factor 6): contributes to, IEA | enables, IEA
- TAF7 (TATA-box binding protein associated factor 7): contributes to, IEA; IBA
- TAF9 (TATA-box binding protein associated factor 9): contributes to, IBA

Genes annotated directly: enables, IEA (8):
- TAF6L (TATA-box binding protein associated factor 6 like)
- GTF2A2 (general transcription factor IIA subunit 2)
- TAF1 (TATA-box binding protein associated factor 1)
- GTF2A1 (general transcription factor IIA subunit 1)
- TBPL1 (TATA-box binding protein like 1)
- SNAPC4 (small nuclear RNA activating complex polypeptide 4)
- SNAPC2 (small nuclear RNA activating complex polypeptide 2)
- SNAPC5 (small nuclear RNA activating complex polypeptide 5)

Genes annotated directly: enables, IBA (7):
GTF2B GTF2H2 TBP GTF2H3 BRF2 F1MKV5 DRAP1

Identifier: GO:0016251
Synonyms: basal RNA polymerase II transcription factor activity; general RNA polymerase II transcription factor activity; GTF2 activity
Parent terms: is a general transcription initiation factor activity
